Organism: Rattus norvegicus
Source: Gene Ontology annotations
Aspect: biological process
Evidence codes: IMP mutant phenotype

Genes annotated directly (3):
- Mir106a (microRNA 106a): involved in, IMP (occurs in pulmonary artery; part of regulation of cellular response to stress; part of muscle hypertrophy in response to stress; part of smooth muscle hypertrophy; part of positive regulation of vascular associated smooth muscle cell proliferation) PMID:22161164
- Mir17 (microRNA 17): involved in, IMP (occurs in pulmonary artery; part of regulation of cellular response to stress; part of muscle hypertrophy in response to stress; part of smooth muscle hypertrophy; part of positive regulation of vascular associated smooth muscle cell proliferation) PMID:22161164
- Mir27b (microRNA 27b): acts upstream of, IMP (occurs in pulmonary artery) PMID:25795136

GO term: positive regulation of pulmonary blood vessel remodeling
Any process that activates or increases the frequency, rate or extent of pulmonary blood vessel remodeling.
Identifier: GO:1905111
Synonyms: positive regulation of pulmonary blood vessel remodelling; up regulation of pulmonary blood vessel remodeling; up-regulation of pulmonary blood vessel remodeling; upregulation of pulmonary blood vessel remodeling
Parent terms: is a regulation of pulmonary blood vessel remodeling; is a positive regulation of blood vessel remodeling
Regulates: positively regulates pulmonary blood vessel remodeling
